Relations of Homo sapiens SPINK14 in curated interaction databases, through Pathway Commons

SPINK14 interacts with ABRAXAS2 (BioGRID) [PMID 33961781]; BABAM2 (BioGRID) [PMID 33961781]; BIRC6 (BioGRID) [PMID 33961781]; DYNC2I1 (BioGRID) [PMID 33961781]; HECTD3 (BioGRID) [PMID 33961781]; IDE (BioGRID) [PMID 33961781]; PITRM1 (BioGRID) [PMID 33961781]; PLTP (BioGRID) [PMID 33961781]; PPM1A (BioGRID) [PMID 33961781]; RNF123 (BioGRID) [PMID 33961781]; UBAC1 (BioGRID) [PMID 33961781]; UBR3 (BioGRID) [PMID 33961781]; ZER1 (BioGRID) [PMID 33961781]; ZZEF1 (BioGRID) [PMID 33961781].